Organism: Homo sapiens
Source: ChEA3, Enrichr query co-occurrence library
Content: the 300 genes that most often appear with the factor in gene lists submitted for enrichment analysis

Co-occurring genes (299):
EGR1 PXDN DLEC1 FGFR1 KLF4 LPAR1 DDR2 NCOA3 CHD6 RORA HOOK2 SORL1 AURKB SMIM29 LRIG1 MRTFA ZNF879 CADPS2 ANGPT1 VCAN KCNMA1 CDH2 PTP4A3 FOS LCOR
TCF7L2 MAP1B STC2 VSIG2 PCDHGA5 LEF1 EFEMP1 PREX2 ZDBF2 SOX5 ZFHX3 ZNF678 NR3C1 CXCL10 ZNF471 AKT3 CCND2 EDIL3 AKAP12 CCN2 PLXDC2 THBS1 ZNF667 IL6ST ZEB1
ARHGAP42 KLF12 BHLHE40 SESN3 OSER1 ZNF528 CACNA1A SOX9 ZNF43 PLPPR3 CPA4 PCDHB16 ANXA1 KLF9 IGFBP5 TXNIP ZNF462 AUTS2 ID4 PBX1 HHAT NBEA TEAD1 PIGU DPYSL2
DMD ZNF704 GASK1B TINAGL1 ZNF521 ETS1 EPAS1 ITGA2 ALCAM MAFB PDGFD SMAD9 NFIA HOOK1 EBF1 CYP1B1 SERPINB8 GUCY1A1 PDE3A POPDC1 PELI2 MEST ARRDC4 SOCS2 NOVA1
ENC1 PRKG1 TFAP2C TP53INP1 NREP ZNF135 ZNF844 PLCB4 SFRP1 ESR1 ARID5B FBN2 MELTF NCAM1 IGFBP3 SPARC NLGN1 FAT4 PCDH7 MYLK ZNF148 AFF3 COLEC11 UGT8 FN1
CDH19 PTGS2 HECA JUN ZNF711 SLIT1 SOX11 SOX4 CELSR1 MYC ZNF253 ITGA6 ABCA1 SVEP1 NFIB FZD9 RNF150 ZNF454 ZNF439 SEMA3A SEMA3C HOXA5 ARNT2 CNTN1 MEGF10
PMEPA1 PCDH18 SDK1 SLIT2 TENM4 ID2 COL5A1 SLC7A11 SELENOP SATB1 ZNF502 ZNF568 ZNF677 NR4A2 CXCL12 ITGB8 PLK2 NPRL3 ADAMTS1 TRIM2 CLDN11 LGALS12 GHR ADAMTS5 SEMA6A
PLA2G4A BACH2 SYTL2 SLC16A7 ZFP3 ABCB1 RORB CREBRF FBN1 RUNX1T1 NT5E LGALSL SERPINE2 TTBK2 FGF13 MMP16 PRKD1 TSPYL5 FSTL1 SULF2 ZFP37 CD36 TMTC2 NRCAM TRIB2
GLI3 SALL2 DPYSL3 MAN1A1 NIBAN1 SLC40A1 PRKCSH GUCY1B1 PDGFRA ZFP30 TENM2 INHBA LIFR MME TSHZ2 ERRFI1 ASNS NR2F2 PXMP2 HDAC9 RYR2 ZBTB20 RUNX1 EFNA2 NR5A2
MECOM SOX6 ARHGAP20 ITGA9 AKR1B1 DUSP6 COL1A1 ETV1 FST THRB TRPS1 HAS2 LPP ROBO2 PSAT1 ZNF300 ZNF347 MYEF2 PKN1 SYNE1 ANK3 NTRK2 EPHA3 PDPK1 SYT11
ARL10 KHDRBS3 ROBO1 POLR2D GFRA1 ADAMTSL3 SEMA5A RGL1 KIF5C MOCOS PPARG PDK4 ZIK1 POLR1G IRS2 CADM1 F2R ZNF501 ELK4 FMO4 SEMA6D SOX2 PEG10 NRG1 COL14A1
SMOC2 ZNF470 ITM2C SLC47A1 DHX15 OLFM1 LHFPL3 CRMP1 ZFP28 RHOB SPOCK1 NEFL ACKR3 PRNP MYL9 IGFBP7 MLF2 MPP2 TMEM47 PIK3R1 NCALD ST6GAL1 SNAI2 SLC8A1

Transcription factor: ZNF354C (zinc finger protein 354C)
